GO term: positive regulation of blood vessel endothelial cell differentiation
Species: Rattus norvegicus
Database: Gene Ontology annotations
Description: Any process that activates or increases the frequency, rate or extent of blood vessel endothelial cell differentiation.
Identifier: GO:0110058
Parent terms: is a positive regulation of endothelial cell differentiation; is a regulation of blood vessel endothelial cell differentiation
Regulates: positively regulates blood vessel endothelial cell differentiation
Aspect: biological process
Evidence codes: ISO sequence orthology

Genes annotated directly (1):
- Mir34a (microRNA 34a): involved in, ISO
